Organism: Homo sapiens
Source: Harmonizome dataset Heiser et al., PNAS, 2011 Cell Line Gene Expression Profiles
Set type: cell line
Association: gene-cell line associations by differential expression of gene across cell lines
Measurement: gene expression by microarray

High expression (2154):
ITCH, HOXB13, NCOA6, TRPC4AP, P2RY10, RAB22A, LCT, RFX1, NPAS3, VIPR2, TBC1D3, RCHY1, ZNF669, MRPL45, TSPOAP1, SCGN, PIGU, MLLT6, REG4, SOCS7, TBC1D3B, TBC1D3C, TBC1D3P2, COX11, G3BP2,
PFDN4, CCNI, YWHAB, TSGA10, ZNHIT3, ZNF124, FAM3B, TUBGCP5, MBIP, GGNBP2, MAP1LC3A, GSS, DYNLRB1, DDX52, DCLK1, VPS37C, CYFIP1, DOLPP1, PRIMA1, ACACA, ZBTB7C, RGL3, OR10J1, MRPL49, RAE1,
PTGES2, CDKN2AIP, RBM38, BMP7, TOM1L1, VAPB, SERINC3, PIP4K2B, LASP1, CCNG2, TRUB2, ZNF175, RYR3, KIF1A, VWF, PIP4P1, SLC27A4, LYZL4, IRX4, CST1, YJU2B, TAFA5, MRPL48, APEX1, AGA,
SYVN1, ZNF627, DHX40, AP4S1, RABGAP1, ZBTB6, ZMYND8, SAMD13, ZNF30, ABL1, CA5B, ATG2A, USO1, SLC12A7, URM1, PSMB3, VHLL, GABRG3, TOX4, ZNF443, IFNA2, PCGF2, RPL23, FBXW2, ZBTB26,
DENND1A, DHRS4, MED1, ZNF496, CIRBP, NUDT8, CLTC, SETX, SF1, BGLAP, SMG5, PDCL, AP1G2, FBXL20, DHRS4L2, SLC25A36, CHD8, GPR143, PCTP, COLEC12, ARSD, ATP9A, RAB14, EIF6, CDCA5,
SLC25A16, RWDD2A, GPR146, RELT, RBM18, FRAT2, STXBP4, PCYT2, DLX3, RAB11FIP4, LZTS2, EDEM2, ZNF664, CDC42EP2, THAP6, STX3, NKX1-1, PIGW, NIPSNAP2, TIGD3, SCYL3, OR8H2, ACIN1, SDAD1, AHRR,
KMT5B, ZNF79, RPS6KA5, TP53INP2, EME1, SACK1E, BEX5, UCK1, PPP1R3E, DUSP14, DPF2, ING2, ZNF44, ALDH4A1, CSNK1D, KRTAP5-9, RHOT1, STBD1, CNIH2, ZNF433, OR5M3, TCN1, ARMCX4, CDC42BPG, ACSS2,
POLE, KPTN, TRAPPC6B, ZNF709, TAS2R41, STRA13, BCL7A, SIRT4, ANKRD40, PPP1R9B, ATP8B1, TBX10, BBS1, ISX, TINF2, ZC3H11A, NEDD4L, SCYL1, DOCK6, VN1R4, SLC25A45, LPIN2, TMSB4X, CD164, RNF43,
PHOSPHO1, ZNF786, SLC25A44, PIGO, ESPNP, PSMC1, TOR2A, SYCN, TRPT1, DNASE2B, DOLK, OCEL1, CRAT, YPEL2, MYO1G, OTUB1, CABLES1, GRM4, NUDCD3, COQ5, ASPSCR1, SEC16A, CSTF1, HMGCS2, IKZF3,
AKAP8L, UNC13B, FANCG, B4GALNT2, CST4, SYNPO2L, CST2, MXRA5, RALGPS1, STAU1, STOML2, RBM20, IGSF21, CSE1L, VSIG2, SLC25A4, RAPGEF1, TUBAL3, FFAR2, YTHDF1, RAB3D, COX19, SLC6A3, ACY3, RALA,
LMO3, LRRC59, LY6G5C, ZER1, FBXO21, MARK2, INPPL1, LRRC26, LFNG, ARID5B, ENPP3, ATG16L2, SCARB2, PVALB, LIN7A, ZNF563, DHRSX, NDUFS8, SNX15, FOLH1, ZBTB43, BICDL1, GTF2IRD2, LMX1B, ATP6V0E2,
BCAS1, PTPA, STK4, HMGCS1, MYRIP, ACP3, TNFRSF13C, USP6, FAM89B, ETFA, PAAF1, ZNF629, PANK3, CIZ1, ODF2, LEMD3, PSMD5, CATSPER4, ITPKB, SH3GLB2, ENTPD5, BCOR, MIGA2, TBC1D13, CCNE2,
SMARCA4, ARFGAP1, SEPTIN11, DDX3Y, CTPS2, NRCAM, RAB6A, DCXR, SGSM1, ATP5MC1, HSD17B7P2, SNF8, ATG4D, BAD, MCF2L, PSMD3, CDKN1B, CNTNAP2, SEL1L, NCOA3, ARHGEF17, PTGR3, PRDM10, CASP3, YWHAQ,
TCAP, DDB1, RGS9BP, SLC16A14, MTMR10, IL17RE, RAB19, CEACAM21, HEATR4, GPR107, UCKL1, ALDH3B2, H2AZ2, TEP1, CD300A, PRY, BAZ1A, OXA1L, THAP12, GTF2IRD2B, F7, TOX3, MUCL1, TM7SF2, TMSB4Y,
KIR3DL2, ZNF12, DIRAS2, PBX3, BDH1, COX8A, ORAI1, CNTD1, ESCO1, MED24, RBM23, AMY2B, ATP6V0A4, RAB1B, ZNF491, TMEM41B, SHROOM2, ZNF625, GOLGA1, STX16, CASP6, TPPP, RPL19, HSD17B7, ZNF20,
SBK1, NRL, PPEF2, TOP2B, GOLGA2, WIZ, SMCR5, HOXB7, UBE2Z, PPP1R3F, GTF2IRD1, ZNF442, ZNF700, MAGED1, ARFGEF2, SDK2, MRPL16, THTPA, SPSB4, FAM111B, SPATA20, TTF1, SERPINA2, SLC7A4, TAF9B,
CD99, ALDH9A1, ZNF512B, DCTN3, TMTC4, DYNLL2, ZXDB, DMC1, FBXO36, TFAP2C, RAD51C, SET, IGLC1, DNM2, STON1, PPP1R14D, STRBP, SFT2D3, SHROOM3, GATA4, FOXI2, CADM2, ZNF41, MOCS3, ZNF763,
MVD, NUDT16, C1QTNF6, TXNDC16, TRBV5-6, HMGN2, NRG3, BCL2L14, PRDX2, AKAP8, ACOT6, ESPN, GCNT1, RSRC2, CCDC88C, ZNF791, KLC1, WHRN, PAIP1, ZXDA, SNRK, HS3ST6, CEACAM7, PNPLA7, FOXN3,
MDK, VPS37B, AMTN, MEX3D, ABCC3, PLA2G2A, UPK1A, AFG3L2, HS3ST5, ZNF282, PTCHD1, TMEM132A, MYCN, ORMDL3, PRR11, FOXP4, LRRN1, ENTPD8, PABPN1, PPFIBP2, ERGIC1, ENDOG, CYP4F8, UROC1, NEK6,
MEGF9, ZNF410, MAP4K2, TRIM37, GPS1, SETD1B, GPR68, NUDT4, MEX3B, TMC5, ALOX15B, FAM117A, MMP17, PPP2R3B, SNPH, ZBTB34, TBK1, PPP4R3A, TSHZ1, ZNF713, LMO4, ZFPL1, ARFIP2, USP41P, MAGED4B,
RALGDS, ZNF398, ZNF695, AHCTF1, BRD3, PRORP, PAX9, GNA13, GLUD1, DRC8, LELP1, ARIH1, RAC1, PKIG, EPN3, ATP2A3, SMS, CEP76, DMP1, FARP2, USP20, ACOT4, IDI1, TRBV5-1, IQCF1,
SLC16A5, FAIM, LANCL2, FBXO4, MAX, MAPK10, GPR45, CYP2C18, PHETA1, ZFP64, CHD3, MCUB, BLNK, MAGED2, ACOT1, AMIGO3, GDF5, POLA2, FPGT, RUNDC1, MIDN, MCM9, AP1G1, PDIA2, PCDHB4,
SIRT7, MAPKAP1, ANKRD55, TLE3, NIPA2, CUEDC1, CCDC110, MARVELD3, ZNHIT2, UBE2D4, CHFR, CNTF, LRFN2, PDX1, MSX2P1, COMMD7, OTUD5, RC3H2, ADNP2, POLA1, RAB9A, PSMB5, SAMD10, NDUFA8, BIK,
GNA12, TFB2M, KCNJ6, APOO, RAB2B, BRF1, CCNB1IP1, EXOSC6, NR2F6, RAI2, ANKRD37, P2RY2, OR1A2, BRI3BP, DBF4, SLC25A29, LUC7L2, OR2A1, CCR8, PPP1R14B, NARF, UCP2, KLHL25, NIPA1, MRPL27,
OR4A13P, MTMR4, RPS6KB1, MYNN, SLC2A8, OR52N2, CNIH3, GSK3B, STAC2, PRELID3A, RAVER1, LRRC37B, ACOT2, ZNF746, CCDC26, SDCCAG8, ZFP36L1, KLK12, RABL3, CERT1, SUPT16H, PDLIM3, CCL17, COQ4, CRYGA,
MYO9B, HIRIP3, FBXO33, HBG1, DIDO1, PHB1, SPOP, PCCB, YPEL1, ONECUT3, GSR, B3GNT8, MYCNOS, COXFA4, MED23, HCN1, ZNF704, B3GNT2, POMT1, MYO5B, ZNF777, PLA2G2D, CHRND, RHBG, ASAH2B,
YAP1, EPHB3, TBL1X, AMELY, ZNF490, DUSP28, RPGR, SLC1A4, GBX1, SULT1C4, GCHFR, ZNF24, SPATA19, MTMR12, RGS7, CREBL2, IRGQ, PGR, PPP6C, ZNF517, DYNC2I2, SCFD1, SLC22A20P, MPPED2, GPR83,
GOSR1, SLC9A8, MAPK8IP1, WEE1, PATZ1, NUP188, RNMT, SPIN2B, HEATR6, UBC, PEBP1, DNAH1, PTEN, LMBRD2, TNPO2, ART1, POLI, OR10AG1, TMEM116, GPRIN1, CBX5, XYLT2, MUC6, RIPK1, SIAH1,
TUBD1, IFNA5, LRP1B, ZBTB39, CXCL14, KCND3, ZFP14, SLC2A13, L2HGDH, SGPL1, KALRN, OR2G6, FEZF1, FA2H, SYT7, ZNF766, GLUD2, RSAD1, NPR3, CHMP4A, VTI1B, CFC1, NEDD8, ZCCHC3, SIX4,
CCDC97, USP32, DEFB129, PMS2P2, GALT, LSM8, ERP29, ICAM3, DPYSL5, MNX1, ZNRF2, TNFRSF19, DUSP12, LCN12, MPPE1, HOMEZ, RET, AMY1A, DEFA7P, OR7A17, PACS1, AMY2A, KRTAP5-2, PRDM6, RIBC2,
D2HGDH, BCAT2, ITPK1, ZNF740, ZNF701, MAML1, TBC1D10C, TRIM36, ZC3H14, GNAQ, GCAT, MAPK4, OR5H2, CCL27, RAD23B, RCC1L, ATP7B, STARD3, TRGV3, ZP1, TTBK1, GAS7, GAGE13, PPP3CA, RNF146,
DND1, PRPS2, SVOPL, ZNF510, SPCS2, OR2D3, MKRN1, GRAP, SDHA, FSTL5, KCND2, SSTR5, RAD1, FYCO1, VAV2, ZNF136, ZMIZ2, PGA3, SRMS, HEATR5A, OPN1LW, ABHD11, SULT2B1, PARP11, FRMD8,
NDUFB4, NSMCE3, ING5, NLRP2, ATXN2, PNMA1, CBLN2, OR13D1, CYFIP2, ARHGDIA, DOK5, PCBP2, DEFA5, SUSD6, DTWD2, GRB7, RGL2, TOB2, SIRT1, TSR2, LYL1, GATA2, VEZF1, TMEM123, STS,
SHOX, SNX6, NOXA1, VAX1, STRC, SNN, PKD2L2, MIPEP, IGLV5-45, SYAP1, SHLD2, TCF24, SUPT4H1, REEP1, TCF3, LIN52, PKIA, SSH3, KNTC1, MACROH2A2, RBM25, ANOS1, OSBP, STK35, DYM,
CDCP2, ARPC3, APPBP2, APOA1, STIP1, GMEB2, MEN1, ZNF19, BTBD2, ESAM, FIGNL1, ERMAP, ZNF652, NDUFV2, DHRS2, NT5DC1, NOL4, SEC22A, FAM110B, ATXN3L, PAEP, DGKZ, KRTAP1-3, SLC25A21, LEP,
KCNC1, FGD1, DNAJC13, MMD, TOMM34, OR4D1, POM121, TAS1R3, OTUD1, IGSF9B, TC2N, BAG5, VDR, ZNF680, GDPD1, ZBTB24, MX2, CRNKL1, EAF2, FADS2, MYH4, FOXB1, TP53I11, ECSIT, PLCB3,
TNK1, TOR1A, PSEN1, AKT1, SAR1A, OR4F15, HCCS, KRTAP4-9, ARL16, DNAH14, HSP90AB6P, PCDHA5, GDF2, LIG3, DPM1, MGLL, UNCX, RAB11FIP3, HERC2P2, RUNDC3B, STOX1, ZDHHC11, NEUROD1, CWF19L1, SFMBT2,
TMEM63C, RTN4RL1, TRPV1, ZDHHC1, NUDT19, TSPAN9, CREB3L4, DLST, ZNF670, SLC19A2, MARCHF2, DDX19B, POLD3, PCCA, ZNF649, TRIM73, RNF138, LDLR, GPD1L, ZNF441, VPS26A, SLC29A4, C5, CLPB, OR5B3,
TIA1, ZNF83, BBC3, ZNF143, RABEP2, PSKH1, RAB5B, PTGES3, CCL25, ADAMTS17, SLC5A8, WWC3, SPTAN1, NOM1, SIPA1L3, ASB6, SNX25, CYCSP52, SNRPE, ABCC12, ANKRD30B, DUX4, AP1M2, TEF, EIF4EBP2,
SESN1, KRABD3, PPM1D, ALKBH1, OPN1MW, CTDP1, ACTL7A, VAMP2, ILDR1, MVK, HPX, RHD, ZFYVE21, SIM2, ZNF43, USF1, TIMM17B, TMCC1, PAX2, PNN, TRIM24, GOLGA5, SHANK2, PRR12, KRTAP10-1,
EGLN2, TBCC, SPATA2, MSX2, MOS, HNRNPL, XKR4, RAB18, RBM3, UBE2R2, CC2D1A, ARHGDIG, AADACL3, NIBAN2, DLGAP3, DUSP16, DHX36, CTDSP1, GRIN1, KCNT1, PPA2, NUP54, TSC1, TMEM106C, LDLRAD1,
MYH7B, TRAFD1, ACSS1, ACBD5, ANKK1, SLC2A4RG, LILRA4, PRDM16, KRTAP5-10, PTOV1, KPNA1, VSTM2A, HSF5, TRGV9, ZNF362, PRMT8, RAD9A, SFTPA2, OR6P1, GRAMD2A, DNAJC5, HLA-DQA1, ZNF92, TRPM4, IQCC,
DUSP4, FUBP3, WDR20, MED10, TXNL1, PLEKHH1, SOX13, EHMT1, DISP3, YTHDF2, ID2, ADSS2, PIP5K1B, TSNARE1, ZNF626, EID2, PHF8, CAMK2B, GFRA2, HERPUD2, ZHX2, INSIG1, RBBP7, TP53INP1, SIGLEC14,
TIMELESS, CACYBP, TEX14, MPDU1, MACROD1, USP18, SLC9A1, RTL6, BCAS3, TGM3, EIF5, ARFRP1, PRKCH, SNX14, MYO1D, SLC35B1, WAC, MBTPS2, FOXO3, REPIN1, CHST8, ICA1, CSTF3, CCDC40, USE1,
PNMT, PPIA, HADHB, PPP1R1A, FCHSD2, IPMK, RIMS2, PPP2R5E, TBX3, GGPS1, MOSPD2, LYRM2, RPAIN, ATP6V0A2, LCE2D, ADHFE1, HIP1R, P2RY13, FBXL7, GPR142, CASP2, PLEKHJ1, KMO, SCRN1, HMX3,
SLC6A11, TMEM109, OR56A1, USP51, MSGN1, ZNF615, NCF1C, KIF13B, UBOX5, TBXAS1, P4HB, ZNF181, UBB, UBE2V1, PNKD, DECR2, ANKRD12, DAZAP2, ASTN2, KRTAP5-5, SOX11, RPS3, MEIG1, RHOU, ZNF91,
USP11, PRPF19, CACNG5, GFM1, OR51H1, ZNF3, EEIG1, ARX, PDRG1, CCDC125, TSLIG3C, PTPN5, RNF34, CGNL1, KIF26A, NKX6-2, GSN, USP21, ZCCHC2, PROK1, AUTS2, ZFP2, CHCHD2, ZNF28, CST9,
RAB3IP, IGHA1, PTMA, SHC2, LRP3, TKFC, CYP2A7, OR1D2, PWWP3B, KHDRBS3, SLC10A5, SUB1, SLFN5, ZNF212, BTBD6, FAM120AOS, ITK, DHTKD1, ATXN7L1, C1QL3, HIBADH, ZNF273, TSPYL6, KLHL24, RNF19A,
VAPA, ZNF253, GPR174, BCDIN3D, KCNK13, OTUD7A, MED16, KLF8, RFFL, MAPK8IP2, RBM33, ALDH2, PMS2, PDHA1, KIR2DL1, EFNA2, FLOT2, EFNA4, FCN2, EXOC6, HES6, CHAD, SLC25A25, CCT6B, KRTAP19-2,
ERBB2, GOLGA3, H3-3A, TMEM87B, IL2RA, SDHC, SALL4, RAB35, CPN1, SATL1, BRD4, DBR1, NKX2-4, MCCC2, DHRS13, IGSF11, COL2A1, GOLGA8A, RFLNA, KIFC2, UGT3A2, GPR39, PIAS4, ZNF468, SCGB1C1,
SLC9A2, CAMKK1, RRAGB, TMEM82, CMTM4, ITM2A, PILRA, SCGB1D2, CALCOCO2, A3GALT2, IMPG2, LRP2, TAF15, NDUFB1, CEACAM6, E2F2, CCNJ, VPS39, ETNK2, SH3BGRL2, ZNF486, SLC17A3, MARCKSL1, NEK8, SLC12A2,
NR4A1, BCL2L1, BPHL, LDB1, PAK6, ARRDC4, MBOAT4, CHRDL2, SST, SLC37A3, RGPD1, SMG6, MRPL52, PYCR1, NCOR2, ATF4, ARID4B, NEXMIF, KRTAP5-1, IL25, PIK3IP1, CYP2A13, SERPINI1, NUDT22, KRTAP5-7,
SUZ12, PIP, NRK, CCAR1, PIGA, ADAM32, PARP1, GMPR2, CORO1B, NOG, HES3, EME2, PPP1R13B, ESRRA, EIF4G2, PMCHL1, P2RY8, TCERG1L, GOLPH3, DDB2, DDX31, FNBP1, ZBTB10, KCNA3, ZNF33A,
TBL2, GNMT, ADAMTS13, WDR49, DNAJC19, ATP5MC2, GOLGA8B, PLCXD1, GALNT1, MACO1, SMARCD1, DDX27, RAB9B, ZNF654, NPY1R, KLK3, MAGEB3, PBLD, PPP1CA, STX7, UBE2Q2, PLCD4, SPEF1, MAP2K4, KRTAP10-11,
ECEL1, DCUN1D1, AGBL3, SERPINA11, CARHSP1, ETFRF1, FLCN, ANGEL1, IQSEC3, KIFBP, ZNF107, KIR3DL1, CACNG1, PCDH8, MIS12, HERPUD1, OGDH, OR10H1, NBPF3, CD79B, TLCD1, RAB11A, TUBA1B, SYTL5, ZNF182,
HOXC9, HMCN2, TAC1, PHLDB3, SDSL, ZNF251, RREB1, SVBP, CD24, GRK1, TSPY2, ATP5F1A, ZFAND6, POF1B, PRR15, IER3IP1, KCNJ14, SH2D4B, AURKA, AKT2, IPO7, AQP8, SOX18, EGLN3, ZNF641,
ZNF440, CD200, ULK1, PLEKHF2, RTN3, ZFPM1, EWSR1, GRIPAP1, AMMECR1L, ST3GAL5, NUP214, ZNF333, OR5H15, EVL, CNGA3, DAPL1, ARHGAP6, CSTF2T, PKMYT1, KCNA6, GNB2, LCOR, HPS1, OR11G2, SPRN,
SPSB2, HCLS1, MSI1, CDK5RAP2, NOBOX, PTGER3, DOP1A, SPIRE2, LRRC38, PIK3R3, ZNRF3, SMPD4, OR10G9, SV2C, PPM1L, PPOX, ZDHHC12, LRRC8E, GALNT11, ZFHX2, ATPAF2, ZGPAT, DBX1, UNC119B, TRIB3,
MYLK2, NET1, LIPC, UBE2G1, USP42, GAGE10, RGPD2, EFCAB3, DIO3, AGXT, VPS8, GPR137, HECTD1, IBTK, RPS4Y1, ZNF613, PRSS1, NLGN4Y, SYP, ZNF480, THSD7B, MYL6, PPEF1, ARHGAP8, ZMYND12,
STXBP5L, MAPK8, CNOT6L, FKBP3, BCL2L2, GADD45G, VPS41, KRT37, PNCK, SMAD4, CCL7, AMN1, OXCT1, HES4, MGAT4A, ZBTB35, MMP24, BAG1, CXCL6, HNRNPA2B1, ARRDC1, ANKRD24, OXCT2, PTPN1, HNRNPC,
B3GALNT1, KRT2, SLC16A8, LRP5, CNOT12, DENR, CASD1, TAS2R5, PITPNC1, DAAM1, TUBB2A, CASQ2, SRP54, FGF12, COPB1, MARCHF5, KCNJ11, CCDC87, ARHGEF9, CHST1, SSNA1, TAAR1, LILRA1, MARCKS, SLC16A11,
PITX2, OR10G4, TMEM89, PLEKHG3, PCNA, COLQ, CDK2AP2, TBX2, ZNF780A, SLC25A1, FN3K, ZNF534, RNASE9, SPN, ITGAD, EZH2, IGLV1-36, GHRL, PRRT3, SURF1, LRRC58, R3HDM2, TCAF1, OBSL1, LCE2C,
PTPRN2, SEMA5A, UBE3A, NGDN, SIAH2, EIF2AK1, EIF2B5, COL9A2, RAB5C, HDAC4, TBL1Y, PUS1, SGF29, TFCP2, MBD3L2, SMAD2, KCNJ13, UMPS, STRN3, TMEM50B, IL2RB, DNHD1, FECH, REST, MMP25,
AQP12B, RASL11B, OXSM, RBM45, NANOGP8, HDHD2, ATP2C2, ZBTB41, ABCB8, OR1I1, CXCR4, IQGAP2, TRIM61, VEZT, USP29, ICOSLG, OPRD1, ZNF236, FASLG, OR7E5P, SPATA7, ARHGAP1, MEGF6, TMED2, ZNF287,
CD276, RNF14, COX17, ATP8A2, ZNF577, UTY, RAB42, ODAD1, LEFTY1, PYM1, SLC6A14, ZNF257, SRP9, XPOT, OR6W1P, TPM3, BLOC1S2, EFL1, TBC1D2B, SLC29A2, ZNF331, CANT1, RSPO4, PGA5, OR1J2,
NKX3-1, ISCA2, PSMC2, ZNF211, VHL, OFD1, NHLH2, NINJ1, MRPL41, FTH1, CLUL1, CHSY1, THRAP3, PSME1, DALRD3, LHX5, GTF2I, ZNF180, RCOR2, PIGN, SERF2, GMDS, TRPM1, RBM39, MORC2,
PDK2, EVX2, KLHL22, PRAMEF19, PPARD, TDP1, MLN, DPM2, SLC8A2, BZW1, GK, GAB4, EXOC5, PARD6G, RGS12, ZNF485, RAPGEF4, ZNF567, PARP2, LYPD6, FOXH1, ZNF506, TCF23, RHOBTB1, FAM47A,
JSRP1, DDX28, RAB40B, ACSL1, ASAH2, PRR18, OR5B17, LCN10, NAPG, PCDHB11, ASCL1, MERTK, RAI1, STYXL2, FSCN2, TRH, CRYM, DDX3X, IMPA2, RAB21, PI4KA, NOP53, ABCC10, AGBL1, SPRED3,
SAE1, GTF3C4, S100B, WIPI2, ZNF320, NCF1, CPLX2, PRDX5, UAP1L1, GOT2, ADAM29, PTK6, RDH11, TMEM141, NAT8, BAZ1B, MRPS35, ADIPOR2, LRRC4B, CDK2, PLGLB1, MED22, PRKACB, GNGT2, ZFHX3,
PIPOX, RAB27B, ZNF263, SLC27A2, RNF39, ZNF10, DDIT3, PDK3, ZSCAN21, SLC16A9, AKAP5, ZNF678, SLC2A10, CASZ1, TSPAN1, OR6N2, SNX4, TEX28, CALML6, PHPT1, GARNL3, RELL1, CDC50B, ZNF594, PRX,
SCN2B, MED7, ZNF160, DEFT1P, PF4, ADAMTSL2, PLA2G6, VTN, NMS, ZNF69, PPIG, ZNF56P, TMBIM4, SELENOW, ZMYM5, CDRT15, SAC3D1, HDGFL1, IL5, FAM131A, PRTG, SLC67A2, KLHDC2, NUDT16L1, MKNK1,
OR8H1, RHPN2, ARAF, ADPRHL1, BTBD9, MICALL2, TGFBRAP1, ANAPC11, DSCR4, GALR1, DNMT1, RNF4, HNRNPA0, LBX1, SLC39A9, SYNCRIP, SYT6, RUSC1, IGKV1-5, HBP1, IGLL1, TLNRD1, RELA, MAPKAPK5, RNF180,
TSPAN15, SLC30A3, SERINC4, METTL1, CDK2AP1, FANCF, HACL2, TPO, ANKRD46, SYCE2, ZNF84, ZNF526, PLA2G4B, KRTAP10-2, CD37, OPA1, TSPAN14, OR4K15, PSME2, GALNT12, ATF7, SLC18A1, CAMKK2, LMTK1, ACRBP,
FOLR3, EEF2K, OGA, PSMD11, THRA, SAT2, HLA-DRB5, ZNF527, KRTAP4-4, TAF10, TTLL11, ZNF444, GMPS, KRT33B, ZNF135, ZBTB1, HS1BP3, TRIM3, SFRP2, ZNF207, B3GNT6, WWC1, TRIM62, ZNF420, CLDN6,
HADH, IL27, ARRB1, SFTPA1, LRSAM1, OTOG, MARK3, ATP11B, NSF, PHF12, RMI1, RUBCN, IKZF1, ZNF254, ZNF302, SHANK3, MEG3, ZNF606, ADSS1, TMED6, OR6B2, XCL1, CEP72, CBFA2T3, PITPNM3,
BAMBI, LRTM2, ARVCF, ZMYND19, SMPD1, CYP4Z1, PFKFB4, CFAP53, MATR3, CROCC, TMEM121B, LRRC20, NFX1, ACTR3B, DUS1L, COBL, FARP1, LDHC, ZBTB45, CCL19, TBC1D20, DDX6, ZSWIM1, GTF2A1, TOMM20,
SLC25A40, MBD6, ELF2, EIF1AX, PSD4, IGLV7-43, SBNO2, PLA2G4F, MXD4, CTNNBIP1, TM9SF1, FKBP9, GRIP2, SIDT1, UBE2D2, FOXD4, RNF216, AQP12A, KLHL8, GPR31, HTR3D, APLP2, GOT1L1, GNRHR2, GTPBP6,
RHBDD2, DOP1B, ADNP, DNAJC17, TMEM132E, IL9R, COX15, EPC1, SPANXN4, SLC27A3, KIFAP3, RNF185, KRTAP10-4, THAP4, EHD4, SMU1, ODAM, KLHDC9, TRAPPC6A, FBXL14, BCL2, SLC35A1, B3GAT2, IGLV3-9, PBX1,
ST6GALNAC2, CFAP65, FAAH2, HMGCL, STAM2, ZNF574, ZNF555, GK2, FAM87B, NDUFV1, CUL3, MYOZ3, IGFBP5, IGLV2-18, ROCK1, CCL16, FREM3, BTN1A1, IDE, FOXRED2, PAQR6, GFRA3, DEFB117, GPSM3, FAM110C,
XKR7, UBTF, NOL11, LDLRAP1, BARD1, TAPBPL, IDH2, WDR33, ABCC8, SLC45A2, OR1L6, BAZ2B, MB, ULK3, ETV2, P2RY12, KRTAP4-7, GPATCH2, AP1S2, SF3B1, SDC4P, NDP, CRB3, DRC9, CCNT2,
KIAA0232, TOM1L2, DBI, NMUR1, NDUFB11, TSPYL2, RAB40C, RDM1, RBBP4, RNF122, GABARAP, NHLH1, LMAN1, OR10J3, SETD1A, ZC3H7B, DCTN6, RLN3, TYK2, PVRIG, STYX, TSPAN13, FBXL15, HES5, NDOR1,
MYB, CHDH, PGAM5, RFC5, SLC4A1, HIF1AN, ASTE1, CD79A, ZNF768, CCDC9, NEU4, PKD2L1, CTSO, CCDC14, HLA-DRB1, STARD10, LEMD2, STAU2, CASP8AP2, RAB3GAP1, BTBD7, RAB7A, SPAG11A, KNCN, IGLV1-47,
OR8H3, ASF1B, NR1D2, ASB16, BANF1, TTLL1, IGLV2-23, RRM2B, SOAT2, SLC1A6, OR1L8, ZDHHC4, RCOR1, AMACR, COPA, GLO1, FBP2, PHF21B, ZNF425, VPS35, RNF169, PBRM1, WFDC9, ZCCHC14, LONRF1,
PRDM12, MPZL3, MACROH2A1, MEX3C, SDCBP, STK32A, ESCO2, FCGBP, PLCB4, CRIP2, HMX2, ABCD4, HES1, SEMA4D, IRF2BP1, MYO6, PRB1, ATG16L1, VAX2, KBTBD7, GOLGA8G, SNRPN, ZNF497, TLR8, TTC24,
FAM133B, HP, KIAA1614, CYP2F1, THNSL2, NUBP1, FOXA1, ZNF414, DNASE1, NEO1, PDZD2, ZNF93, SSTR4, DUXA, EPHB4, SLC24A3, RHOB, SFI1, CHUK, TNFRSF13B, SMPD2, ACVR1B, WDR5B, ALDH6A1, ARHGAP27,
EEF1D, BTF3L4, ZNF672, FOXN4, DNASE1L2, TEX13A, PDCL3, GRIN3B, PPP2R5C, FUT7, ATP6V1G3, ZNF628, DSTN, KRTAP5-6, SPDEF, SYT17, SH3BP2, ATG2B, ELAPOR1, HSD17B4, WDR38, PUM2, FUT8, GPR160, SRRM2,
CGB2, CCNO, LIG1, EFHD1

Low expression (887):
TRIM4, DYNC1LI1, RTKN, RBL1, ERGIC3, FBXO38, TMCO1, NUCB1, CNOT10, GPR180, JAK2, HS2ST1, TIPE1, IFT57, GPR65, HSPA4L, OAT, TOMM40L, TARBP1, AMPD2, SLC25A43, RFX3, EML3, WDR27, MS4A6A,
LGI3, TRIP10, CDC73, SACK1D, LIPI, XRCC4, AFG2A, TAFA1, CCNH, NHEJ1, TMEM161A, SLC25A3, PDZD8, TMEM81, WDR35, SAMHD1, SCPEP1, SCNM1, IFT52, PARP3, INPP5F, DPH2, LRRC19, ETAA1, POFUT3,
CNN2, ATP6V0B, TOR1AIP1, ZPBP, OR4C15, FKBP5, MTG1, GLB1, HYAL3, LGALS14, NDRG3, ID3, DDX25, SNUPN, NFKB2, HSDL2, TTC14, RAB27A, LGTN, DUSP23, SPG11, PLEKHA1, UBE2G2, ST6GALNAC4, KLRB1,
ARHGEF2, RBBP5, PNMA5, BLCAP, EBNA1BP2, FOXN2, CD80, RASAL2, DGKE, ZHX3, BCHE, ANP32E, ACTR5, KLHL5, CMTM6, ELF4, MANBAL, ADCY3, CCR6, OR52H1, ELK4, GLIPR1L2, MYOZ2, TTBK2, PPIB,
OR4D11, SLC35C1, HSF2BP, ATP13A2, RDH12, RASA1, PDE8A, CCL18, RNF121, NME7, PGM2, KIF14, UBE2L6, ATG10, APOH, RALY, BBS12, TOPORS, ABL2, MOCS2, ASB15, PBOV1, ALKBH3, PSMA7, ESD,
VAT1, H4C7, IFIT5, NR1D1, OR9Q2, STXBP2, UBTD1, ABCC1, FER, TAS2R13, DDX43, HCST, POMGNT1, SEC14L1, NAGPA, PAK5, ASPHD1, CUZD1, FURIN, ARPC5, DSN1, AHCY, MKI67, MYD88, QKI,
PRKAR2A, KLHDC8B, EVI2A, LIAS, SSR2, PLOD3, PHLDB1, PFKFB3, TAGAP, TMEM9, PPARA, RIPPLY2, TBC1D1, STT3A, OR1N2, THADA, C1GALT1C1, COASY, USP31, RAB3GAP2, DHX35, MCOLN1, NUP37, SLC41A2, CYP39A1,
HTATIP2, EFHC1, OR52E6, CNFN, INTS6L, LGALS1, ARL6, KIF6, PLEKHG2, HECTD3, TMC1, STAT6, ZFP37, SEMA4F, KRT25, ADAT2, DLEU1, TSPAN4, MECR, NPL, GOLM1, CRTAP, IFNG, PDE6A, AOAH,
COQ10A, TBX22, IL18BP, SLC47A1, MRPL18, SCFD2, RDX, MMP10, GGCX, RCL1, STARD6, KLKB1, TPR, NUSAP1, DEPDC1B, KATNA1, RFX2, TOR1AIP2, TRAF3, GEMIN6, GM2A, EDEM3, TSPAN3, OSBPL3, STK10,
B3GALT2, CBR1, RAB23, SLC6A6, RPN2, TMEM39B, MR1, CAPS2, APH1B, NFXL1, CEP290, PXK, RGS22, FBXO30, SAMD9, CHRM5, SLC18A3, CRYAB, PXMP4, OR6C2, HBEGF, RNASE3, ATG4C, HMGCLL1, DYNLT3,
GOLPH3L, SLC31A2, TGFB2, FAM20B, SNAPC3, OPRPN, ASCL3, IFT172, CYP1B1, AGBL5, TIMP1, RBKS, SAA3P, RNF113A, F9, INSL4, EXOC1, ARV1, IPO13, CCNB1, TAP2, BMAL1, DNALI1, GCLM, TFG,
PTGER2, SMPX, NBEAL1, BAG3, EPRS1, OR7G1, ECM2, CFAP184, CTSA, SLC26A4, TLR1, MAP9, OR13C3, PLAA, WDR19, GAS2L3, MYCBP2, MIA2, PIGB, ECHDC1, PNPLA6, TBL3, MMP12, B4GALT2, SULF1,
FABP4, TUSC3, HPSE, FN1, LTA4H, SPSB1, ZHX1, MMACHC, TKT, TYRL, NR6A1, PCDHGB3, KRTAP13-1, ITGA5, EHBP1, CORO1C, ARSK, RAPGEF6, CEP350, CCDC28B, ISG20L2, SLC46A3, GTF3C3, CD99L2, KIF20A,
SPINK5, PTPN14, ID1, NKTR, PDE6H, SMNDC1, WDR41, DRD5, IPO11, GNAT2, OR1F1, ELOVL3, ARRDC2, TIMP2, AP1M1, DENND4C, SCHIP1, RNASE6, STIM1, TMEM126A, WDR54, PSRC1, IFT80, FAABTP, SAA4,
FBXL13, MAPKAPK2, TSHB, CPA5, IK, PPP1R1C, PLCD1, HTR1F, SMAD3, GPR52, OMG, GJA1, LSM11, MTHFD1L, BSND, WDR77, ZNF223, NEK1, NUAK1, HAO1, OR4K17, CLRN3, RRAGA, BRS3, MAPKAPK3,
KRTAP17-1, PALS2, ATOX1, LRRC23, GBA3, B9D2, KRT10-AS1, OR13A1, TNNT1, PLK1, ADGRE1, UCHL5, NNMT, DYNC1H1, CCDC24, FUCA2, ECHDC2, PTMS, MLKL, SLN, LRRFIP2, RND3, HDAC8, CAST, S100A10,
ATP5MKP1, ZNF200, VSX2, SLCO1A2, MED8, STK31, TCP11L1, HOXD12, TMEM156, NUDT6, ROS1, TMEM185B, CLIP4, METRN, NCF2, SAMD9L, SLC25A27, DENND3, RNH1, PWP1, FBXL2, FAH, ALOX5AP, OR2AE1, CHST14,
SORCS1, INHBE, PSMA8, SLC9A6, EIF3I, SPHK1, TSR1, CIAO1, CALD1, RAB33A, CUL4B, BUB1, CA13, ZIM3, CCDC106, POLR2I, CCNA2, RPGRIP1L, ITGA8, IL21, EGR2, PPBP, PTPN22, MUC7, IFITM2,
IL27RA, LIPA, FCHO1, ABLIM1, ADA, SLC25A12, SLC3A2, SPNS1, SERPINB2, CD55, PCSK1, HEMGN, IRAK3, TGFBR3, ELMOD1, LAMA5, INVS, CCPG1, ATXN7, LIF, PRTFDC1, RAB31, KRTAP13-3, OR2H2, RARG,
NLGN2, PRCP, GLP2R, DHX57, ISOC2, IFT74, CTSS, SYCP2L, SLC41A1, ACAA1, RRAS, SYCP1, SLC67A1-AS, MTMR11, IDS, ITPKA, TMEM100, UTS2, SGTB, PECR, OIT3, ODAD4, BLID, HABP4, RAB11FIP2,
DUSP19, TRIM69, NPY, PRICKLE1, KCTD11, LAMB2, LBR, HERC5, TIAM2, PRKAB2, FKBP10, EDA2R, RUVBL2, OR1S2, PADI3, NUP98, EHHADH, MFGE8, ELK3, KRTAP12-1, BCS1L, GLT8D2, AAK1, PDIA6, PFKM,
MRPL9, CBLN3, OR2D2, SIPA1, PTCD2, ACVR1, MYOM1, IGSF6, HMOX1, SEC23IP, ACYP1, FSIP1, RECK, SH3GL3, OR6N1, LNPEP, IFIT3, SLC25A20, FAM81A, APOL6, STX10, ZNF239, WARS1, CHID1, PPWD1,
DGAT2, MPV17, CIMAP1A, MAP3K5, TEX15, GRB14, PSMB9, PHF7, NCOA7, F12, PHTF1, AMOTL2, IL23A, SLC26A2, RANBP17, PUM3, XKR8, TLR6, PNLIPRP1, PPT1, RHCG, AGTRAP, SRBD1, KIF23, MAP4K1,
LRP11, ADRM1, TNFAIP3, IFI44, RAB39B, NT5C1A, ANGPTL1, SRGAP2, FRMD3, ECHDC3, CALR3, AFAP1L2, OR6K6, NR3C1, TXLNB, CCN1, BATF2, CHIC1, SLC45A3, MLLT11, TLL1, SRC, EPGN, PCDHB8, CTBS,
ADPRH, CMTM2, SCLT1, GPR158, RHOG, ELOVL1, ABCC13, TSLIG3A, CDKL1, FAP, MON1A, BPNT1, GLB1L, FCGR2A, ADAMTS20, OPTN, ELAVL4, LAMA3, SLC38A5, INTU, DYNC2H1, MDFIC, LHX8, PHACTR2, KCNIP2,
ALG8, TOR3A, ARNT, NME5, ZMYND15, CD58, DEUP1, ANKRD1, OR2C3, PTPRC, XRCC1, EPSTI1, PIWIL2, UROD, IFIT1, PDXK, BTBD8, ST3GAL2, SOX5, MSRA, FNDC3B, NPR2, ZEB1, KATNAL1, SLC7A11,
QARS, CDC37L1, ADGRB2, MELTF, CRIM1, FNDC5, TRPM7, HOXA5, GABRG2, F2RL2, SLC38A12, BCCIP, CKB, DNAJB4, DENND2C, RNASE1, PROCR, IER5, CA11, CDH12, DCTD, CD274, CFH, LETM2, RGS1,
CENPE, MTM1, MYCT1, SHOX2, MAP3K12, CD47, OR10K1, SPART, GRK5, ITGA1, CHODL, PAM, QTGAL, GLA, CLEC1A, SERPINI2, LANCL3, DISP2, FHL3, SCN1B, GEMIN5, BACE2, RER1, TEKT1, TNKS,
TMIGD1, RHBDL2, COL10A1, FAM81B, TNFRSF9, CHMP4B, WASF1, NPHP1, ASH1L, GYS2, KBTBD8, OXTR, PDE3A, GNG10, IFNW1, PLA2G7, ANKRD54, EIF2S2, OMD, LRRC49, POLR1H, GLRX, IFITM1, MRPL28, ARHGAP26,
LYRM7, FERD3L, CPM, SLC6A15, CCDC82, TSNAX, FXYD5, TAFAZZIN, STMN4, CRISP1, TECTB, ENOX2, TNFRSF21, GPR78, FOSB, FTSJ3, GPR84, IL20, ATP2B3, BIRC6, RGS20, CHI3L1, UGT2A1, IGLV3-25, HYAL4,
ACTL8, DIPK1A, NEK5, ADAM18, TRAT1, GABRB2, F3, MAGEA5P, CAPSL, SH2D1A, IFI27, RSPH3, CLIC5, MPP1, KCNA2, FBXO17, MRO, PLCG1, GDA, FNDC7, CPNE1, MMP7, PIWIL4, DNAI3, EDNRB,
TMEM115, FRZB, PLD1, GDF9, FCRLA, KCNK10, CYP27B1, DNAAF4, TM4SF20, WIPF1, PLEKHO1, ELOB, TLN1, AK5, AK3, MYPN, SCN3A, TMEM121, CD36, SLC2A3, CLCN4, PML, C1QC, DYNLL1, CITED1,
GNAI3, CLDN1, NTRK2, ISG15, AKR1C3, SNRPD3, EFHB, BMP1, LTBP4, SACK1F, LIPF, PTPRE, RUFY1, ENO3, MYO3A, IGSF1, MAP2, SLC15A1, TSPAN18, OR6A2, YTHDC2, OR51Q1, MARVELD1, DNAI4, NQO1,
IFI44L, CPT1C, AOC2, MARCHF3, AKR1C1, ZNF229, RASSF4, SAMSN1, ATOH7, PAQR7, CLCA4, KCNC4, AKR1C2, SLC8A1, PCDH7, C3, HHEX, TLE4, EMP3, CP, COPZ2, TMIGD2, MMP2, CCDC80, BCAT1,
FKBP7, HDAC9, CIB2, TNFSF9, CCDC88A, ZNF215, SLC4A4, OVCH2, MPP2, MARCHF10, STC1, CPA4, MUC15, OASL, ADCY7, LYN, SERPINB5, TDO2, MYEOV, PLAU, IL1R2, PLEKHH2, SYT14, OR8B12, CREB3,
SATB2, OTULINL, PROS1, PTGS1, IFI16, TRPM6, FGF2, CPNE8, HOXA1, SLFN13, PSMB4, PLAGL1

Set: BT474
